# Myelodysplastic syndromes

Organism: Homo sapiens
Source: Enrichr library Rare Diseases GeneRIF Gene Lists
Set type: genes associated with a disease
Resource: https://www.ncbi.nlm.nih.gov/gene/about-generif

Genes (120):
STAT3 ASXL1 PTEN KRAS BIRC5 TRNT1 MIR21 HFE HLA-A HLA-B BMI1 PTPN11 TERC FLT3 DNMT3A CSF3R PIGA TNF RUNX1 IL10 VEGFA DNMT1 GLRX5 NRAS CYP3A4
CDKN1A DDX41 U2AF1 ETV6 KIT C5 ZRSR2 CXCL12 GATA2 CTNNB1 CD55 DICER1 SETBP1 ID4 IL3RA CYP2C19 EPOR MN1 IDH1 MIR222 SF3B1 SRSF2 NUP98 FHIT SPAG6
SALL4 TERT CDKN2A C3 SLC25A38 MPL MEFV CBL FTMT KMT2A GSTP1 IDH2 GATA1 TP53 DLK1 NPM1 EZH2 PLCB1 HLA-DRB1 SAMD9 SPI1 AKT1 CD14 CDKN2B TP73
AURKB MYC CD59 WT1 FAS BCL2L10 MMP9 CALR PDCD1 MECOM ABCB1 IL6 MNDA NQO1 ALAS2 YARS2 XRCC3 DAPK1 NFKB1 MGMT MIR22 CEBPA ERCC2 CASP3 CXCR4
SBDS ABCB7 JAK2 H2AX TET2 HLA-C IRF1 IGF1R ATM RAD51 GSTT1 HSPA9 HAMP CD34 TGFB1 GSTM1 EPO CD274 BCL2 RPS14
